Pathway: Metallothioneins bind metals
Species: Rattus norvegicus
Database: Reactome, Enrichment Map gene sets
Identifier: 10186535
Note: members projected from human orthologs

Genes (2):
Mt2 Mt3
